Set: PMC7937946 F2
Species: Homo sapiens
Database: Enrichr library PFOCR Pathways 2023
Study: PMC7937946
Set type: genes read from a pathway figure of a published paper
Resource: https://pfocr.wikipathways.org/

Genes (17):
- ALDOA (aldolase, fructose-bisphosphate A)
- ELANE (elastase, neutrophil expressed)
- HSPA1A (heat shock protein family A (Hsp70) member 1A)
- HSPA1B (heat shock protein family A (Hsp70) member 1B)
- HSPA6 (heat shock protein family A (Hsp70) member 6)
- IQGAP1 (IQ motif containing GTPase activating protein 1)
- MAPK1 (mitogen-activated protein kinase 1)
- MAPK14 (mitogen-activated protein kinase 14)
- MME (membrane metalloendopeptidase)
- PRKCD (protein kinase C delta)
- PSEN1 (presenilin 1)
- RAB7A (RAB7A, member RAS oncogene family)
- S100A9 (S100 calcium binding protein A9)
- TLR2 (toll like receptor 2)
- TOLLIP (toll interacting protein)
- TUBB4B (tubulin beta 4B class IVb)
- UBC (ubiquitin C)
